Organism: Mus musculus
Source: Alliance of Genome Resources disease annotations
Evidence codes: IEA electronic annotation; TAS traceable author statement

Associated genes (61):
- Aire (autoimmune regulator): implicated, TAS (Aire<tm1Mmat>) PMID:15699112
- Apoe (apolipoprotein E): implicated via orthology, IEA based on APOE (Hsa)
- Bdnf (brain derived neurotrophic factor): marker via orthology, IEA based on BDNF (Hsa)
- Bst2 (bone marrow stromal cell antigen 2): marker via orthology, IEA based on BST2 (Hsa)
- Ca1 (carbonic anhydrase 1): implicated via orthology, IEA based on CA1 (Hsa)
- Ca2 (carbonic anhydrase 2): implicated via orthology, IEA based on CA2 (Hsa)
- Cast (calpastatin): implicated via orthology, IEA based on CAST (Hsa)
- Ccl21a (C-C motif chemokine ligand 21 (serine)): implicated, TAS (plt) PMID:16473829
- Ccr5 (C-C motif chemokine receptor 5): implicated via orthology, IEA based on CCR5 (Hsa)
- Ccr7 (C-C motif chemokine receptor 7): implicated, TAS (Ccr7<tm1Rfor>) PMID:16473829
- Cd40lg (CD40 ligand): marker via orthology, IEA based on CD40LG (Hsa)
- Crp (C-reactive protein, pentraxin-related): marker via orthology, IEA based on CRP (Hsa)
- Ctla4 (cytotoxic T-lymphocyte-associated protein 4): implicated via orthology, IEA based on CTLA4 (Hsa) | marker via orthology, IEA based on CTLA4 (Hsa)
- Cyp19a1 (cytochrome P450, family 19, subfamily a, polypeptide 1): implicated, TAS (Cyp19a1<tm1Sih>) PMID:25447050; TAS (Cyp19a1<tm1Esi>) PMID:15314222
- Cyp1a1 (cytochrome P450, family 1, subfamily a, polypeptide 1): implicated via orthology, IEA based on CYP1A1 (Hsa)
- E2f1 (E2F transcription factor 1): implicated, TAS (E2f1<tm1Meg>) PMID:15470032
- Fas (Fas cell surface death receptor): implicated, TAS (Fas<lpr>) PMID:1565490; TAS (Fas<lpr>) PMID:8163351; TAS (Fas<lpr>) PMID:7957574; 1 more | marker via orthology, IEA based on FAS (Hsa)
- Gdnf (glial cell line derived neurotrophic factor): marker via orthology, IEA based on GDNF (Hsa)
- H2-Aa (histocompatibility 2, class II antigen A, alpha): implicated via orthology, IEA based on HLA-DQA1 (Hsa)
- H2-Ab1 (histocompatibility 2, class II antigen A, beta 1): implicated via orthology, IEA based on HLA-DQB1 (Hsa)
- H2-Eb1 (histocompatibility 2, class II antigen E beta): implicated via orthology, IEA based on HLA-DRB1 (Hsa)
- H2-Eb2 (histocompatibility 2, class II antigen E beta2): implicated via orthology, IEA based on HLA-DRB1 (Hsa)
- Hmox1 (heme oxygenase 1): marker via orthology, IEA based on Hmox1 (Rno)
- Hnrnph1 (heterogeneous nuclear ribonucleoprotein H1): implicated via orthology, IEA based on HNRNPH1 (Hsa)
- Icam1 (intercellular adhesion molecule 1): marker via orthology, IEA based on ICAM1 (Hsa)
- Id3 (inhibitor of DNA binding 3): implicated, TAS (Id3<tm2.1Zhu>) PMID:20932862; TAS (Id3<tm1Zhu>) PMID:15485632
- Ifng (interferon gamma): marker via orthology, IEA based on IFNG (Hsa)
- Il10 (interleukin 10): implicated via orthology, IEA based on IL10 (Hsa)
- Il13 (interleukin 13): marker via orthology, IEA based on IL13 (Hsa)
- Il18 (interleukin 18): marker via orthology, IEA based on IL18 (Hsa)
- Il1rn (interleukin 1 receptor antagonist): marker via orthology, IEA based on IL1RN (Hsa)
- Il2 (interleukin 2): implicated, TAS (Il2<tm1Hor>) PMID:17207605
- Il23r (interleukin 23 receptor): marker via orthology, IEA based on IL23R (Hsa)
- Il2ra (interleukin 2 receptor, alpha chain): implicated, TAS (Il2ra<tm1Dw>) PMID:17207605
- Il4 (interleukin 4): implicated, TAS (Il4<tm1Cgn>) PMID:16413168
- Il6 (interleukin 6): implicated via orthology, IEA based on IL6 (Hsa) | marker via orthology, IEA based on IL6 (Hsa)
- Lta (lymphotoxin A): implicated via orthology, IEA based on LTA (Hsa) | marker via orthology, IEA based on LTA (Hsa)
- Map3k14 (mitogen-activated protein kinase kinase kinase 14): implicated, TAS (Map3k14<aly>) PMID:9010048
- Mmp3 (matrix metallopeptidase 3): marker via orthology, IEA based on MMP3 (Hsa)
- Mmp9 (matrix metallopeptidase 9): marker via orthology, IEA based on MMP9 (Hsa)
- Muc16 (mucin 16): marker via orthology, IEA based on MUC16 (Hsa)
- Muc19 (mucin 19): implicated, TAS (Muc19<sld>) PMID:10793067; TAS (Muc19<sld>) PMID:8077681; TAS (Muc19<sld>) PMID:25447050; 1 more | marker via orthology, IEA based on MUC19 (Hsa)
- Muc5ac (mucin 5, subtypes A and C, tracheobronchial/gastric): marker via orthology, IEA based on MUC5AC (Hsa)
- Nefl (neurofilament, light polypeptide): marker via orthology, IEA based on NEFL (Hsa)
- Nfkbia (nuclear factor of kappa light polypeptide gene enhancer in B cells inhibitor, alpha): implicated, TAS (Nfkbia<tm1.1Pjc>) PMID:20696914
- Pon1 (paraoxonase 1): marker via orthology, IEA based on PON1 (Hsa)
- Ptpn22 (protein tyrosine phosphatase, non-receptor type 22 (lymphoid)): implicated via orthology, IEA based on PTPN22 (Hsa)
- Reg1 (regenerating islet-derived 1): marker via orthology, IEA based on REG1A (Hsa)
- Reg2 (regenerating islet-derived 2): marker via orthology, IEA based on REG1A (Hsa)
- Rorc (RAR-related orphan receptor gamma): implicated, TAS (Tg(CD2-Rorc)#Staka) PMID:25411202
- Satb1 (special AT-rich sequence binding protein 1): implicated, TAS (Satb1<tm2Kos>) PMID:29127143
- Selp (selectin, platelet): marker via orthology, IEA based on SELP (Hsa)
- St14 (suppression of tumorigenicity 14 (colon carcinoma)): implicated, TAS PMID:24551030
- Stat4 (signal transducer and activator of transcription 4): implicated via orthology, IEA based on STAT4 (Hsa)
- Tgfb1 (transforming growth factor, beta 1): implicated, TAS (Tgfb1<tm1Doe>) PMID:1436033
- Thbs1 (thrombospondin 1): implicated, TAS (Thbs1<tm1Hyn>) PMID:19700744
- Tnf (tumor necrosis factor): marker via orthology, IEA based on Tnf (Rno) | implicated via orthology, IEA based on TNF (Hsa)
- Tnfsf13b (tumor necrosis factor (ligand) superfamily, member 13b): implicated, TAS (Tg(Tnfsf13b)1Fma) PMID:11781351
- Traf3ip2 (TRAF3 interacting protein 2): implicated, TAS (Traf3ip2<tm1.1Lix>) PMID:18624351
- Txlna (taxilin alpha): implicated via orthology, IEA based on TXLNA (Hsa)
- Vim (vimentin): implicated via orthology, IEA based on VIM (Hsa)

Disease: Sjogren's syndrome
An autoimmune disease that involves attack of immune cells which destroy the exocrine glands that produce tears and saliva.
Identifier: DOID:12894
Synonyms: Sicca Syndrome; Sjogren Syndrome; Sjögren syndrome; xerodermosteosis
Parent terms: is a autoimmune disease of exocrine system; is a dry eye syndrome; is a rheumatoid arthritis; is a Xerostomia
